Organism: Arabidopsis thaliana
Source: Gene Ontology annotations
Aspect: molecular function
Evidence codes: IGI genetic interaction

Genes annotated directly (1):
- MTM1: enables, IGI PMID:17522887

Further genes annotated to more specific terms (16):
AT1G02410 AT1G15730 AT1G26520 AT1G53030 CCH CCS COX17 COX19-1 COX19-2 CPN20 FH HCF101 INDH NBP35 PAA1 PTAC17

GO term: metallochaperone activity
Binding to and delivering metal ions to a target protein.
Identifier: GO:0016530
Parent terms: is a molecular carrier activity
Child terms with annotated genes: copper chaperone activity (9); iron chaperone activity (1); ATP-dependent FeS chaperone activity (3); zinc chaperone activity (3)
